Gene set: ATP-dependent 3'-5' RNA helicase activity (GO:0034459)
Species: Danio rerio
Database: FishEnrichr library GO Molecular Function 2018
Set type: genes annotated to a Gene Ontology molecular function

Genes (19):
dhx29 dhx32b dhx34 dhx37 dhx38 tdrd9 dhx16 dhx40 dhx32a dhx36 dhx57 dhx35 dhx9 dhx15 dhx33 helb dqx1 dhx30 dhx8
